Organism: Homo sapiens
Source: miEAA, miRTarBase mature

microRNAs (2):
- hsa-miR-23b-3p
- hsa-miR-181a-5p

microRNA set: HERC3
